Gene list: rbfox2
Organism: Homo sapiens
Source: Harmonizome dataset GeneRIF Biological Term Annotations
Set type: biological term
Association: gene-biological term associations from literature-supported statements describing functions of genes
Measurement: association by literature curation
RNA binding protein, fox-1 homolog (C. elegans) 2. This gene is one of several human genes similar to the C. elegans gene Fox-1. This gene encodes an RNA binding protein that is thought to be a key regulator of alternative exon splicing in the nervous system and other cell types. The protein binds to a conserved UGCAUG element found downstream of many alternatively spliced exons and promotes inclusion of the alternative exon in mature transcripts. The protein also interacts with the estrogen receptor 1 transcription factor and regulates estrogen receptor 1 transcriptional activity. Multiple transcript variants encoding different isoforms have been found for this gene. [provided by RefSeq, Jul 2008] (NCBI Entrez Gene Database, 23543)

Genes (3):
EPB41, MBNL1, RBFOX2
